Organism: Homo sapiens
Source: Harmonizome dataset GO Biological Process Annotations
Set type: biological process
Association: gene-biological process associations from curated gene annotations
Measurement: association by literature curation

Genes (24):
SERPINB4, PIK3R6, SH2D1A, CRTAM, SERPINB9, IL12B, IL21, LAG3, STAT5B, LILRB1, SH2D1B, CD226, NCR1, LAMP1, MICA, AP1G1, HLA-E, PVR, IL12A, CADM1, NCR3, NECTIN2, STAT5A, ARRB2

Gene list: regulation of natural killer cell mediated immunity
Any process that modulates the frequency, rate, or extent of natural killer cell mediated immunity. (Gene Ontology, GO_0002715)
Link: http://amigo.geneontology.org/amigo/term/GO:0002715
